molecular layer of caudal subiculum
Homo sapiens, Harmonizome dataset Allen Brain Atlas Prenatal Human Brain Tissue Gene Expression Profiles

Set type: tissue
Association: gene-tissue associations by differential expression of gene across tissues
Measurement: gene expression by microarray

High expression (1019):
FUT7, ABCA12, MUC16, ZNF525, PDE3A, CCNH, FER1L5, GP1BB, MROH7, KRTAP10-10, RASSF3, FGF13, SPEG, RAB11FIP3, MAZ, P2RX1, FLJ40712, SLC6A9, OR1I1, C14orf132, ALOX12B, PPP1R3C, PCDHGA8, CIROZ, KRTAP9-3,
KCTD15, GATAD2A, CLDN14, GLP2R, NOSTRIN, PACS2, CYP51A1, SLC25A42, NEURL1B, NF2, TTBK2, LACTBL1, FAM168B, ATG14, IL17D, NPBWR1, ZNF750, ADGRF2P, SHC3, IZUMO1R, CDH5, RGS5, GNA11, NPIPB8, DOK6,
MRGPRE, FBXO41, ZBTB7A, NPIPA5, SHANK3, CXCL14, LEUTX, UBA7, TRIM14, FLJ20518, TMEM119, EXOC3, LOC148430, FARP1, DUSP8, HGC6.3, MPRIP, JPH3, LINC02693, LCE3A, NOS2, NPIPA3, TMC7, MAP1LC3C, ZNF853,
RPS2P32, TLE2, BARX1, KLF4, SEC14L5, P2RX3, RNF144B, TINAG, CT62, PPP1R16B, LOC648771, SMG7, MYCN, NPIPB5, IL12RB2, PPDPF, CA5B, KCNH3, ZNF687, RPS2, RPL12, TCF7, FAM95C, LTBP4, PCYT1B,
ADCY5, YBX1, RBBP4P1, ZNF575, LINC02897, MTND4P12, VNN1, MAGEB3, HTR3A, FGD4, ITGA5, LEFTY2, FOXS1, FAM90A1, MYO5A, SEMA4G, KLHDC7B, KIF3B, PTCHD4, ARHGAP19, OR8K1, TMEM89, PDK3, OR4A15, CDC42BPB,
STK40, WIZ, FGFRL1, NSMF, MYL6B, LOC441601, COX6A1, COL20A1, LSMEM1, ANKRD20A11P, TM4SF18, ERCC6L2-AS1, BAALC, PPP1R16A, SF3B4, USP34, CD99L2, ATP13A5, TMPRSS2, PDXK, LARP4B, CSPG4, NEURL1, P2RX7, NLRP4,
GPR63, TTC3, LOC100190986, DISP3, USP46-DT, MYCT1, CIDEB, KCNQ2, MYH7B, MSLNL, PLAC8L1, SPATA32, LMOD1, KLF2, CAMK2N1, NPAS3, RPSAP52, DGKZ, MCF2L2, RAB41, SEPTIN7, SLC4A3, ANKRD18A, PEAR1, FTH1,
TMEM132A, GRID2, VAX2, IL36A, CYP4F11, WWC2-AS2, RIMOC1, RNF126, LOC442113, SYTL3, SCAMP4, TXNRD2, HSF1, NFXL1, ANKRD31, FOXR2, MLLT6, FAM215A, ZGLP1, SEPTIN7P2, CSF1, GVINP1, ABCG2, ADCY4, MGA,
ASZ1, GPSM3, ZNF157, LRRIQ4, ZNF652, EPAS1, OR2A14, IFI44L, MAP3K10, TMEM92, ZBTB47, CDK11B, RAB30, OR2A2, DYNC1LI2, IPO9, FBRS, CDKN2A, SYNJ2BP, B4GALNT4, NPIPB4, MFSD2A, LTBR, ITM2A, TTLL8,
GLI4, COL22A1, CLCA1, IRAK2, CCDC17, CFAP53, DDR2, DCAF12L2, CUZD1, SHANK1, LRP3, SPRR1B, PDPK1, HTR1F, IFNL1, FLJ13224, TAF4, PURA, FAM25A, ARHGAP28, LOC346329, GAB4, DENND1C, SAMD14, SLC39A8,
OR5B21, CTIF, TSKS, DLX3, COL4A1, CILP2, ASPNAT, UVSSA, PYGM, IGF1, LMOD3, AOC1, GUCA2B, TSGA10IP, HAMP, GAN, CLDN17, TBX6, PTPN11, PEDS1-UBE2V1, OCLN, RAB43, FGD3, VPS37A, PDX1,
ZBTB26, CYP11B1, VWA8, HFE, KCNK15, DSCR10, PTPRB, SEMA6B, EOGT, SLC6A12, SMAD5-AS1, MCF2L, ZNF85, APOBEC3H, RAP2C, ATP8B1, PLAAT5, ADGRF5, ZNF592, PADI4, PLXND1, PHF1, OR6K2, BBLN, PLCD3,
CCK, SEPTIN9, ARHGAP23, ZP1, TAS2R7, CD34, ECM1, ZNF469, DAZL, MCHR2-AS1, OR10Q1, ASB14, KCNV2, CROCCP2, ZNF641, CCDC85C, GFM2, ETS1, UPK2, GPER1, APOL2, GNG4, GLUL, MGAT5, GGN,
C8orf74, ARC, EGFL8, FCSK, CFAP44, WTIP, GATD1, MMP28, CD1A, GPR3, SLC5A1, POU2F2, SLFN13, HYOU1, SPN, RNF152, C11orf65, PLN, ADAMTS17, IL17B, GJA4, CAMP, LINC02914, CXCL3, TNXB,
ZNF91, RANBP3L, OBSCN, MAPKAPK5, SRGN, GPR171, SPTB, EYA1, TTTY15, DNAH3, TEX14, LYPLA2, PLEKHM2, ALX1, CLCN7, TNK2, CTBP1, DVL1, SPACA3, ZFTA, IQSEC3, SLC5A8, GBP3, WAC-AS1, TTN,
HDGFL3, DIPK2B, DMRTC2, CCDC144NL, SH3BGRL, REXO1, HCCAT5, ZNF880, ZMYND11, PDGFRA, OR5L2, WFDC11, ATP6V0E2-AS1, AVP, CIC, DOC2GP, GINM1, CYTH1, EBF4, FOXF1, UFC1, ZNF138, ANKRD23, KLK11, C2CD4C,
OR1L4, ICAM2, ZNF731P, SLC25A30, PLCXD1, KTN1, EDNRA, GBP4, LOC100272216, HEXA-AS1, ASB9, RELN, VSIG2, SCARB1, EIF3CL, MUC6, POLN, MOCS1, PCF11, CHRM4, GREM1, ERBIN, TBC1D16, CASP10, MSMO1,
PLEK2, RPS8, HIGD1C, PELI3, IDS, VN1R1, SLCO2A1, NUP210L, LGALS9B, PCDHB1, LOC440311, LINC01205, GNAO1, DLX4, CDK11A, SPATA31C1, OR10H4, SACK1H, ADAMTS2, MPO, SLC26A6, LRRC30, TRIM38, SNAI3-AS1, SFTA1P,
PALD1, OR6C76, KIR3DL1, HERC2P2, INSC, DBX1, SLC25A6, DPP9, FAM107A, LOC730110, CST6, PNMA2, SMIM22, KRT79, TREML1, RHBDF1, SLC22A14, CLEC3B, NMUR2, RAVER1, GYS2, CRISP2, AFAP1L2, CEP192, LINC01465,
ITIH1, LINC03122, CBR3, CFAP100, KRABD3, ACTA2, OR2AG2, GDF11, SOCS4, TAF10, VIRMA, CHSY1, VPS35L, C2CD3, LOC389607, ZC3H11D, RAC3, ZNF730, SCLT1, ZCCHC24, RXFP4, ZNF704, R3HDM4, COXFA4L2, ANO9,
WDR24, WDR43, PPP1R12C, GIMAP6, WBP1L, WASF3, BCORP1, FLJ32742, LILRB2, SEMA6D, EEF2, POM121L12, CTAGE15, FES, KRTAP12-4, SUSD3, SLC2A1, ECSCR, CAVIN3, SSBP4, MGC16025, LOC729680, TEX29, GUCY2D, LPIN2,
GTF3A, DAZ1, AFAP1L1, ADAM30, ADGRL4, ADGRB1, SH3KBP1, RHPN1, ZNF837, MNX1-AS1, LHFPL1, MALT1, NCAN, SCAND2P, HS1BP3, CBY2, GAST, ELOB, EDF1, ARHGAP35, CCL16, IGFBP7, LAMC1, LINC00957, ADORA2A,
KASH5, PRPF40B, OR7E5P, CAPN15, SHANK2, ACY3, KRTAP5-1, APLNR, FLI1, KNDC1, DUX4L3, TIPE3, OR10K2, EN2, MUC12, CHRNB1, LOC393078, LRIT2, ZNF117, SMR3B, P2RY14, ARMC12, KDM6B, WFDC5, SKI,
PDLIM7, HRK, C1QTNF4, MON1B, FADS6, PGLYRP4, MS4A6E, SLC25A47, PCNX2, ADARB2, OR51E1, CACNA1I, TMEM86B, ZCCHC14, SAMD1, ZBTB4, ITGA10, NANOS3, VEPH1, NBPF8, HTATSF1, SLC35E4, LCE2B, SRARP, PKN2,
NOL6, SLC39A10, CAPN10, HSD17B4, OR52N4, ZNF275, ABCC11, SLC38A11, IGFBP5, ZBTB37, CIMIP7, HSDL2-AS1, HTR3B, KNG1, BCR, MAP3K9, COL4A2, KRTAP19-8, SERINC4, CATSPERD, DLC1, SOX17, FSCN3, ENHO, TM4SF1,
GLB1L3, CSRP3, SHE, DLST, MYOG, EIF5B, TCEANC2, SMAGP, TNS3, DCAKD, TDH, KIF1B, CFHR5, PRODH, CCNY, GUSBP1, LOC100130264, AQP6, NBPF10, ACO2, ELAC2, MEX3D, MAX, EGR1, RASD2,
LOC100129455, ID1, UBASH3B, TBX10, LAMA4, SULT1C4, MYH9, PAWR, TRIM26, AKAP3, SUPT20HL1, PDE8A, MGAT5B, LENEP, TBX2, MVB12B, SCRIB, PRX, LRRC4B, GPAA1, CHST7, PRDM1, LOC100128288, RPL29, ACTL7A,
LOC441666, MYOT, MAGEA12, ERN2, BCL6B, BCHE, PCDH12, ZBTB46, TAL1, IDO1, CAVIN1, PLK5, LRRC24, SLC25A23, CSPG4P2Y, FDCSP, CDC42BPA, DEGS2, VWA3A, C2CD4B, GFM1, LY6G5B, OR2T6, MUS81, SCN1A,
TAF3, ANKRD13B, OR9Q2, CCDC78, POGLUT3, GPD2, AOC3, ARHGAP1, OR6C74, HSPBP1, BAAT, CAVIN2, CMTM4, TAFA5, BCAM, CFHR3, TFAP2E, APOA5, AJM1, NPY4R, PXYLP1, KIF17, PBOV1, PLA2G1B, CLSTN3,
TGM6, ENAH, NUMBL, FAM124B, DDN, WWP1, CLDN2, FBRSL1, ADGRG1, GNB4, SLC6A10P, CYP3A43, MOGAT2, RASGRP3, FXYD5, TMEM204, DGAT1, DENND4B, CCN4, SLC13A5, GPC3, CFH, ADGRE3, NID2, CRIPAK,
CSAG3, FTL, TMEM120B, ADGRA2, SFTPB, KIR2DL4, ZNF962P, JPH4, NBPF11, FLJ11292, ALX3, RGS11, MAFG, CSF2RA, PASD1, LINC00470, ENPP7, EFHD1, RANBP17, OR8H3, CES2, CATSPER2P1, AP1S2, TTBK1, LOC400943,
SPDEF, GTF2H4, ZSWIM8, TMCC2, LCE1B, TP73, MBOAT4, SPINK5, PTGFR, EFCAB3, CCDC9B, LBX1, SERPINB8, OLAH, VIT, MSL1, CRYGD, SULT1B1, OR8U3, BMS1, MICALL1, LILRP2, CSH1, CXCL2, H1-7,
UBAP2L, FAM149A, TAPT1-AS1, SLC7A11, TAS2R40, RAB5C, NTS, SLC24A1, RHOJ, PHACTR1, NIBAN1, CAPN2, FANCB, MTA1, LEP, SHC2, FA2H, FLJ20712, NPHS2, ZNF726, KRT16P2, GAFA1, SPINK7, LOC642131, CIDECP1,
AHSG, DLGAP3, JOSD2, ORM2, KANK1, PKNOX2, FOXD2-AS1, SPATS2L, XIRP2, SMAD7, JPH2, VPREB3, NDUFB10, GIMAP8, MAF, PARP6, ERCC2, S100A10, PDZRN3, WDR44, LINC00442, OR2T12, MLKL, ADAM12, KCNQ1DN,
SPNS2, PLBD2, CHD2, CLEC2B, CARD9, PTEN, ENPP3, MAP3K11, SNX3, LOC284412, ID3, ZNF92, LRRC32, KCTD9, TNFSF8, CSNK1G3, CLDN5, RNF216, RPL7A, IFT22, RBM25, RTP3, SLC25A48, HHLA1, GAGE12J,
ALDH18A1, CBFA2T3, PSG9, TPSAB1, GALNT1, ROBO4, CHRM5, FMNL3, ABHD17AP4, HAPLN1, MFRP, TBCK, MTM1, OXCT2, HYMAI, OR5C1, ITGA8, AKAP4, CPZ, ATP1B2, MYLK2, SMG1P1, ZNF737, HMGA1, CTRC,
CEP170B, OR5M3, ART4, IL17A, MLXIPL, ABCB1, ZBTB16, NAG18, OR10P1, STK25, JAK1, CCR5, ZNF66, ECM2, SLC17A3, HTR3C, OR10H5, PLEKHH1, LSR, ZNF681, BAG6, MEFV, RBPMS, SDS, GDF1,
TATDN2, PLA2G2A, OR4K2, SHC1, CACNA1H, AP3S1, FOXC2, ZNF595, DMXL1, LOC344593, SPATA31E1, MAFB, GDF2, SLFN12L, PCDH18, BEAN1, LCK, SRPK3, CBL, TAB3, EMP1, R3HDM2, LOC441528, TBC1D2, PABPC1,
DSP, OR2S2, NPDC1, PRB4, MYO1H, GSX1, KCNJ8, GRM4, ODF1, TNFRSF10A, HAR1A, NES, ANKS1A, LOC100287869, TGFB3, LDOC1, COBLL1, RNF10, TWF1, ZNRF4, ZNF512B, TIMM50, PLRG1, RPL4, KIF26A,
IL17C, FOXN2, THBD, PRR29, FGF10, CA7, ZNF710, ESAM, ZBED10P, GOLGA7B, NAALAD2, SMARCD3, LHFPL2, HOPX, MPHOSPH9, TSPEAR-AS2, ASB15, CRACDL, SLC1A2, CDK13, TXNDC5, TLK1, FOXF2, RPL38, WBP1,
FBLN2, CLPTM1, APOD, B3GAT1, OSCAR, TUBE1, LIN54, CD79A, FILIP1L, ARNT2, FNDC10, CCDC177, GIGYF2, GCH1, OLFML2A, NEXN, HSPA12B, CNR1, TRIM74

Low expression (572):
MALSU1, OSBPL11, LOC100289361, CALML4, SWI5, DNAJC25, ZNF33A, SUPT7L, MCTS1, EPB41, ZNF619, FLCN, TUBA4B, NEU3, RBM45, EIF1AD, LOC100134173, SPIN4, TMEM17, C8orf48, ZNF839, TCEANC, CCR3, LOC401127, DCUN1D3,
LNPK, RHO, VCPKMT, PIGM, ATP23, AFG2A, COG8, ELL, INSIG2, CAPNS2, RNF222, CHIC2, NDRG3, ZNF433, PTRH2, TIMM17A, HCCS, ZNF596, MKRN2, SLC25A17, SIRT5, ELP6, SFN, NAA30, BICDL2,
LACTB, TTF1, LOC100129361, RHOQP3, HSDL1, ZNF121, RPP14, TMEM60, DDX28, NEK11, ZNF599, CCDC126, CBY1, DPAGT1, IFT70B, BLOC1S4, RNF5, SDHC, HOXC4, ZNF18, UQCC1, RFXAP, KHK, PPP1R8, NFS1,
MED31, ZNF778, LDAH, SEC23IP, FAM182B, ZNF792, CISD2, IQCK, SCNN1B, RNF113B, ZNF616, PNPLA7, ERCC6, ZNF132, SLC25A40, FLJ37035, PICK1, CHAC2, TCEA2, ST20-AS1, CNOT7, RANBP6, KRTAP10-11, VPS4B, AP5M1,
COQ6, SPAG8, CEP120, ATP5MC1P5, NEK10, FBXO6, CEP57L1, POLR3K, FBXO22, SUN2, LTB, ALKBH4, GTPBP10, TET3, RRAGC, PAPPA, NSL1, ZDHHC7, BTN2A1, BTN2A3P, NIPSNAP3B, UEVLD, NCOR1, PRKAR1B, PAFAH1B1,
TNRC6B, THOC5, CACUL1, PPP4R2, AOPEP, IFT56, RTN4IP1, LRRC23, GTF2E1, ZNF527, SENP8, B3GALT1, MGC72080, FAM219B, PCID2, ILKAP, ZNF511, SPAG1, ZNF611, HDAC3, LMAN2L, CYB5R1, POLG2, EXOSC7, UPRT,
PYROXD2, NAA40, CATSPER2, NUDT15, SDF2, PLEKHA3, PSMD5, ZNF175, LOC149351, ZNF563, TICAM2, EML2, MAT2B, RAB3GAP1, SLC25A46, LOC389705, RNFT1, KCNJ15, ADAM20, GNS, ZDBF2, MAN1B1, CALCOCO2, LOC729722, ZBTB11-AS1,
CCDC86, NUP214, DGAT2, NKAPL, PATE2, ATP6V0A4, TARS3, ARL17B, CTAGE9, AFG3L1P, TMEM11, LOC100288560, HAUS7, TSFM, FYRD1, ZMYM5, SPSB2, WDR53, CYP2U1, FSTL3, C1S, CD164L2, FAAH2, SNAI1, GINS1,
ALG12, ASCC1, LOC728533, CCDC24, NGDN, TAF11, LOC254028, KIAA2013, PPHLN1, PFN2, ZNF780B, TMEM220, ACTRT1, DHRS11, HDHD3, RHEBL1, ASH2L, YEATS4, BTD, CCR6, LEAP2, PCDHB15, MGC16142, RNF5P1, DAPK3,
SMARCAL1, SYT11, MRPL32, LINC00339, RMND5B, TMEM192, PDP2, PSPC1, NEURL2, CIMIP5, CCDC51, SYCP2L, ITGB8, ICMT, SLC22A5, ZNF230, LOC732272, TTC21A, BIN3, ZNF721, GNPDA1, ANKRD29, SUCLA2, PDRG1, C15orf40,
PCMT1, ZBTB11, ZXDB, FBXL4, NCCRP1, ISCA2, LOC100289143, STAM2, HSF2BP, CKAP4, DNAJC27, LTO1, SMYD4, HDHD2, NMUR1, SAMTOR, ATP11B, RRP8, ZNF576, H4C7, DPY30, EPN1, DCAF12L1, GABRP, EDC3,
ZNF140, UTP23, CHKA, NCBP2AS2, SENP5, LOC81691, HINT3, EDRF1, TNRC6A, ZFHX2, ZNF79, ZCCHC2, SLC6A19, RER1, LINC00467, NDUFA10, ZNF480, F7, NKPD1, TMEM87B, MSMP, TRIML2, BCAS2, TCP10L3, AGA,
CDHR2, TRAPPC9, LOC100131943, DYNC2LI1, PCGF1, SEC23A, TMEM234, CMTM2, AIDA, SLC12A8, PHF20, SNX18, KIAA0825, NIP7, ZNF718, H2AC17, LINC01554, PPCDC, PEX11G, NHEJ1, ANKEF1, AIFM2, RAB28, PGBD1, PIGN,
MANBA, ZNF549, FGF7P6, AAR2, GK3, TEX264, STX18, RPUSD1, SMUG1, PDCD6, OGFOD3, TMEM138, RNF34, PRDX3, GGA2, SNHG7, NIPA1, MR1, RABIF, SLC25A45, MYO1D, CGGBP1, ZNF189, TMEM79, PGBD2,
HOMEZ, BRAP, GATAD2B, MTHFD2, ZNF555, SERAC1, ZFAND5, INVS, FANCF, OR11A1, RNF123, ZNF669, ZNF83, UXS1, PANK4, MBD4, NDUFC2, KLHDC4, FANCC, RABGEF1, MAP3K19, ARMCX2, PRPS1L1, PIAS1, RNF185,
SIK2, ACYP2, ZNF416, THAP7, FIMP1, IQUB, DCAF4L2, BEND3P3, SNIP1, ZNG1F, YIPF2, FAM76B, IGSF22, SLC36A4, COX18, ZNF557, LAGE3P1, FAM225B, ALDH3A1, CXCL13, CUL4B, DYNC2I1, HSD11B2, SYNGR1, ARFIP2,
RAB23, ZNF28, SLC12A6, LSM10, ARHGAP24, TMEM14EP, TMX3, FASTKD1, SLC35A5, SMPD1, XIAP, FAM174C, NRBP1, GATAD1, GTF2IRD1, PEX3, RNF40, CCNF, FUT6, KIF9, IKZF5, CDK9, COPS6, LIX1L, ITCH,
SRA1, GBF1, MANF, VSTM1, RNF144A, MIMS1, GCFC2, AQP3, ARID3A, PDE12, SENP7, CXCL6, LOC145837, MRPL27, LRRC74BNL, TM9SF1, SRPK1, RRH, C19orf47, FMC1, ESYT1, SKIL, TNNI3K, ZNF214, CEP170P1,
GNA15, LOC643438, LRRC66, PRPF3, RNF26, SERPINA1, RAB7A, BZW1, SPANXB1, ZCCHC10, H4C4, TAF1A, CDR1, CDS2, WNT11, LOC284825, TNFSF9, TTLL12, MRPL17, SIAH2, USP32P2, MRPL21, ANKRD27, TTC27, AOAH,
NDUFAB1, RHOH, ANKRD19P, PSMD9, SYT15, GPR119, HNRNPKP3, MRM2, SLC60A2, TAFAZZIN, PPP1R21, C1GALT1, LUZP4, ODAD3, PCDHB17P, AURKAIP1, FZD9, C9orf72, RAD17, VKORC1L1, DNAJB9, CCNT2, HELQ, INHA, GP9,
PHF5A, EEFSEC, GADD45GIP1, RPS6KB2, COX8C, CINP, DNAJC21, RNF183, ING4, TMEM259, ZNF593, FAF2, PSMB2, TRIM27, GSTA5, LINC02912, EIF4E, TFB2M, CSNK2A1, CPEB1, BORCS5, RPF1, PARN, ASTE1, LGALS7B,
EWSR1, SPATA9, TSSC4, GTF2IRD2P1, TAF5, NDUFAF4, DCPH1, TUBA3C, RHOXF1, PTCD2, RAD21, LOC100131785, PTBP3, UBE2B, ZNF571, CTC1, CCDC138, PRPF4, RNF146, PSME3, ELL3, UBL5, NDUFAF6, LYSMD3, LOC642661,
ATP5MC3, CCDC127, TSG101, LIG3, TAF5L, PPIEL, IRX5, CUL4A, ARPC3P3, USP19, LOC100132319, MPLKIP, HLA-DMA, SPATA2, KCTD18, YIPF5, FBXW8, GPRASP3, OR7G3, URGCP, TIA1, ZNF420
